Organism: Macaca mulatta
Source: Gene Ontology annotations
Aspect: biological process
Evidence codes: IEA electronic annotation

Genes annotated directly (2):
- EZR (ezrin): involved in, IEA
- NHERF1 (NHERF family PDZ scaffold protein 1): involved in, IEA

Further genes annotated to more specific terms (1):
ESPN

GO term: microvillus assembly
Formation of a microvillus, a thin cylindrical membrane-covered projection on the surface of a cell.
Identifier: GO:0030033
Parent terms: is a microvillus organization; is a plasma membrane bounded cell projection assembly
Child terms with annotated genes: microvillar actin bundle assembly (1)
